Organism: Homo sapiens
Source: singleCellBase
Tissue: Skin

Markers, PMID 30388455 (35):
CSF3R CD226 CCL5 CD36 ITGA2B ITGAV LRRC32 ITGB3 CD47 BSG CD9 CCR3 CD46 CD48 JAM3 TNFSF14 ITGA2 CD63 CD84 VEGFA ITGB1 FCGR2A FCGR2B CD69 GP1BA
LAMP2 CNGB1 SPN CD109 SELP CD151 ITGA6 PECAM1 ICAM2 LYN

Cell type: Platelet, Skin
Papers: A Cancer Cell Program Promotes T Cell Exclusion and Resistance to Checkpoint Blockade
